# phospholipase C-activating G protein-coupled receptor signaling pathway

Organism: Drosophila melanogaster
Source: Gene Ontology annotations
Aspect: biological process
Evidence codes: IBA biological aspect of ancestor; IDA direct assay; IEA electronic annotation; IMP mutant phenotype; ISS sequence or structural similarity; TAS traceable author statement

A G protein-coupled receptor signaling pathway in which the signal is transmitted via the activation of phospholipase C (PLC) and a subsequent increase in the intracellular concentration of inositol trisphosphate (IP3) and diacylglycerol (DAG). IP3 regulates the opening of calcium channels in intracellular calcium store, leading to the release of calcium into the cytosol. Calcium and DAG activate protein kinase C (PKC), which in turn activates downstream effectors.

Genes annotated directly (8):
- CG31140 (uncharacterized protein): involved in, IEA; ISS
- Gbp1 (Growth-blocking peptide 1): involved in, IDA PMID:22928859
- Itpr (Inositol 1,4,5,-trisphosphate receptor): involved in, IMP PMID:22928859; IBA
- mAChR-A (muscarinic Acetylcholine Receptor, A-type): involved in, IDA PMID:8232221
- mtt (mangetout): involved in, IDA PMID:14660580
- norpA (no receptor potential A): involved in, TAS PMID:8570597
- Oamb (Octopamine receptor in mushroom bodies): involved in, IDA PMID:15816867
- PKD (Protein Kinase D): involved in, IBA

Genes annotated directly: involved in, IEA (5):
- CG34384 (uncharacterized protein)
- Dgk (Diacyl glycerol kinase)
- Dgkepsilon (Diacyl glycerol kinase epsilon)
- Ggamma30A (G protein gamma subunit 30A)
- rdgA (retinal degeneration A)

Further genes annotated to more specific terms (7):
trp stops Galphaq Gbeta76C 5-HT1A 5-HT1B ninaE

Identifier: GO:0007200
Synonyms: G protein signaling, coupled to IP3 second messenger (phospholipase C activating); G protein signalling, coupled to IP3 second messenger (phospholipase C activating); G-protein coupled receptor signaling pathway coupled to IP3 second messenger; G-protein signaling, coupled to IP3 second messenger (phospholipase C activating); G-protein signalling, coupled to IP3 second messenger (phospholipase C activating); phospholipase C-activating G-protein coupled receptor signaling pathway
Parent terms: is a G protein-coupled receptor signaling pathway
Child terms with annotated genes: phospholipase C-activating serotonin receptor signaling pathway (2); phospholipase C-activating opsin-mediated signaling pathway (6)
